# ribonucleoside-diphosphate reductase inhibitor activity

Organism: Aspergillus nidulans FGSC A4
Source: Gene Ontology annotations
Aspect: molecular function
Evidence codes: IBA biological aspect of ancestor

Binds to and stops, prevents or reduces the activity of ribonucleoside-diphosphate reductase.

Genes annotated directly (1):
- ANIA_00846 (uncharacterized protein): enables, IBA

Identifier: GO:1990846
Parent terms: is a enzyme inhibitor activity
